# heart field specification (GO:0003128)

Organism: Mus musculus
Source: miEAA, GO Annotations indirect mature

microRNAs (1):
- mmu-miR-15a-5p
